Organism: Homo sapiens
Source: Rat Genome Database disease ontology annotations
Evidence codes: IAGP association of genotype and phenotype

Genes annotated directly (1):
- ABCC8 (ATP binding cassette subfamily C member 8): IAGP from ClinVar; IAGP from OMIM; IAGP from ClinVar PMID:16885549; 2 more

Disease: maturity-onset diabetes of the young type 12
This disease is a maturity-onset diabetes of the young that has material basis in mutation in the ABCC8 gene on chromosome 11p15.1.
Identifier: DOID:9009278
Synonyms: maturity-onset diabetes mellitus in young 12; MODY12
Parent terms: is a maturity-onset diabetes of the young
